Organism: Mus musculus
Source: DoRothEA, low-confidence levels D and E
Confidence scale: A (highest, curated) to E (lowest, predicted from motifs or co-expression)

Confidence D, negative mode of regulation (1):
Dct

Confidence D, positive mode of regulation (9):
- Rnmt (RNA (guanine-7-) methyltransferase)
- Cxcr4 (C-X-C motif chemokine receptor 4)
- Met (met proto-oncogene, receptor tyrosine kinase)
- Dpysl2 (dihydropyrimidinase-like 2)
- Ets1 (Ets proto-oncogene 1, transcription factor)
- Wt1 (WT1 transcription factor)
- Bcl2l1 (BCL2-like 1)
- Mitf (melanogenesis associated transcription factor)
- Shh (sonic hedgehog signaling molecule)

Transcription factor: Pax3 (paired box 3)
